Organism: Homo sapiens
Source: Harmonizome dataset HMDB Metabolites of Enzymes
Set type: metabolite
Association: protein-metabolite associations by manual literature curation
Measurement: association by literature curation

Genes (34):
- APOA1 (apolipoprotein A1)
- APOA4 (apolipoprotein A4)
- APOA5 (apolipoprotein A5)
- APOB (apolipoprotein B)
- APOC3 (apolipoprotein C3)
- APOE (apolipoprotein E)
- CD36 (CD36 molecule (CD36 blood group))
- CEL (carboxyl ester lipase)
- CES1 (carboxylesterase 1)
- CETP (cholesteryl ester transfer protein)
- CPT1A (carnitine palmitoyltransferase 1A)
- CPT1B (carnitine palmitoyltransferase 1B)
- CPT2 (carnitine palmitoyltransferase 2)
- DGAT1 (diacylglycerol O-acyltransferase 1)
- DGAT2 (diacylglycerol O-acyltransferase 2)
- LIPA (lipase A, lysosomal acid type)
- LIPC (lipase C, hepatic type)
- LIPE (lipase E, hormone sensitive type)
- LIPF (lipase F, gastric type)
- LIPG (lipase G, endothelial type)
- LPL (lipoprotein lipase)
- MGLL (monoglyceride lipase)
- MOGAT1 (monoacylglycerol O-acyltransferase 1)
- MOGAT2 (monoacylglycerol O-acyltransferase 2)
- MOGAT3 (monoacylglycerol O-acyltransferase 3)
- MTTP (microsomal triglyceride transfer protein)
- P4HB (prolyl 4-hydroxylase subunit beta)
- PLB1 (phospholipase B1)
- PNLIP (pancreatic lipase)
- PNLIPRP1 (pancreatic lipase related protein 1)
- PNLIPRP2 (pancreatic lipase related protein 2 (gene/pseudogene))
- PNPLA3 (patatin like domain 3, 1-acylglycerol-3-phosphate O-acyltransferase)
- PNPLA4 (patatin like domain 4, phospholipase and triacylglycerol lipase)
- SLC27A1 (solute carrier family 27 member 1)

Gene set: TG(18:3(9Z,12Z,15Z)/20:3(5Z,8Z,11Z)/18:3(9Z,12Z,15Z))
Link: http://www.hmdb.ca/metabolites/HMDB55232
